# RNA-DNA hybrid ribonuclease activity (GO:0004523)

Organism: Homo sapiens
Source: miEAA, GO Annotations indirect mature

microRNAs (131):
hsa-let-7b-5p, hsa-miR-100-5p, hsa-miR-106a-5p, hsa-miR-106b-5p, hsa-miR-1197, hsa-miR-1200, hsa-miR-1226-5p, hsa-miR-1229-3p, hsa-miR-1245a, hsa-miR-1253, hsa-miR-125b-5p, hsa-miR-128-3p, hsa-miR-1293, hsa-miR-135a-3p, hsa-miR-140-5p, hsa-miR-142-5p, hsa-miR-17-5p, hsa-miR-183-5p, hsa-miR-185-5p, hsa-miR-186-5p, hsa-miR-1914-3p, hsa-miR-1915-3p, hsa-miR-192-5p, hsa-miR-193a-3p, hsa-miR-193b-3p,
hsa-miR-20a-5p, hsa-miR-20b-5p, hsa-miR-2114-3p, hsa-miR-215-5p, hsa-miR-216a-3p, hsa-miR-24-3p, hsa-miR-25-3p, hsa-miR-26b-5p, hsa-miR-27a-3p, hsa-miR-27a-5p, hsa-miR-27b-3p, hsa-miR-2909, hsa-miR-302a-3p, hsa-miR-302b-3p, hsa-miR-302c-3p, hsa-miR-302d-3p, hsa-miR-302e, hsa-miR-3074-5p, hsa-miR-30e-5p, hsa-miR-3155a, hsa-miR-3155b, hsa-miR-3184-5p, hsa-miR-324-3p, hsa-miR-331-3p, hsa-miR-331-5p,
hsa-miR-340-5p, hsa-miR-34a-5p, hsa-miR-3609, hsa-miR-3681-3p, hsa-miR-372-3p, hsa-miR-373-3p, hsa-miR-375-3p, hsa-miR-378a-5p, hsa-miR-3973, hsa-miR-423-5p, hsa-miR-4251, hsa-miR-4278, hsa-miR-4293, hsa-miR-4324, hsa-miR-4480, hsa-miR-4483, hsa-miR-4651, hsa-miR-4678, hsa-miR-4722-3p, hsa-miR-4726-3p, hsa-miR-4795-5p, hsa-miR-4796-3p, hsa-miR-484, hsa-miR-5087, hsa-miR-5194,
hsa-miR-519d-3p, hsa-miR-520a-3p, hsa-miR-520b-3p, hsa-miR-520c-3p, hsa-miR-520d-3p, hsa-miR-520e-3p, hsa-miR-520f-3p, hsa-miR-520g-3p, hsa-miR-520h, hsa-miR-526b-3p, hsa-miR-544b, hsa-miR-548ah-5p, hsa-miR-548av-3p, hsa-miR-548av-5p, hsa-miR-548g-3p, hsa-miR-548k, hsa-miR-548n, hsa-miR-5590-3p, hsa-miR-580-5p, hsa-miR-597-5p, hsa-miR-608, hsa-miR-610, hsa-miR-6124, hsa-miR-628-5p, hsa-miR-651-3p,
hsa-miR-6719-3p, hsa-miR-6727-3p, hsa-miR-6734-5p, hsa-miR-6738-5p, hsa-miR-6747-3p, hsa-miR-6764-5p, hsa-miR-6770-5p, hsa-miR-6782-5p, hsa-miR-6789-5p, hsa-miR-6800-3p, hsa-miR-6805-5p, hsa-miR-6807-5p, hsa-miR-6823-3p, hsa-miR-6824-5p, hsa-miR-6834-5p, hsa-miR-6840-3p, hsa-miR-6846-5p, hsa-miR-6848-5p, hsa-miR-6868-5p, hsa-miR-6890-3p, hsa-miR-7152-5p, hsa-miR-7977, hsa-miR-8054, hsa-miR-8055, hsa-miR-8062,
hsa-miR-8079, hsa-miR-885-5p, hsa-miR-892b, hsa-miR-93-5p, hsa-miR-935, hsa-miR-99a-5p
